Gene list: MIAPACA2-pancreas
Species: Homo sapiens
Database: Enrichr library Achilles fitness
Set type: genes whose shRNA knockdown changes the fitness of a cancer cell line more than in other lines
Resource: http://www.broadinstitute.org/achilles

Fitness increased (47):
ASPH, AXIN2, BHLHE22, CACNA1F, CDH13, CFD, CLDN14, COL5A2, CTDSP1, DDX19B, EPB41, ETV6, GDF10, GPR142, GPR143, GRK7, GTPBP3, H4C13, HSD11B1L, ICAM4, ITGB4, LOC390705, LRP6, MAPK1, MEX3D,
MXD3, MYF6, NIN, NR2F6, NR5A1, OGFOD2, PHOX2A, PIN1, PPTC7, RAB36, RPP25, SOAT2, SSX4, SSX4B, SSX5, TRIM36, TRIM63, UBC, WDR83, WNT10B, ZNF513, ZZEF1

Fitness decreased (93):
- EXOSC4 (exosome component 4)
- SRSF2 (serine and arginine rich splicing factor 2)
- PNPT1 (polyribonucleotide nucleotidyltransferase 1)
- KLF15 (KLF transcription factor 15)
- PSME1 (proteasome activator subunit 1)
- LPAR4 (lysophosphatidic acid receptor 4)
- RNF40 (ring finger protein 40)
- PRDX1 (peroxiredoxin 1)
- USP9X (ubiquitin specific peptidase 9 X-linked)
- RNASE4 (ribonuclease A family member 4)
- RAD23A (RAD23 nucleotide excision repair protein A)
- AMY2B (amylase alpha 2B)
- GPS1 (G protein pathway suppressor 1)
- SRSF7 (serine and arginine rich splicing factor 7)
- PAK1IP1 (PAK1 interacting protein 1)
- MTREX (Mtr4 exosome RNA helicase)
- HMGB1 (high mobility group box 1)
- PRPF3 (pre-mRNA processing factor 3)
- TEC (tec protein tyrosine kinase)
- DHPS (deoxyhypusine synthase)
- MRPS28 (mitochondrial ribosomal protein S28)
- TXN (thioredoxin)
- SMU1 (SMU1 DNA replication regulator and spliceosomal factor)
- RBM47 (RNA binding motif protein 47)
- POFUT2 (protein O-fucosyltransferase 2)
- PLCB3 (phospholipase C beta 3)
- HSPD1 (heat shock protein family D (Hsp60) member 1)
- PPP1R8 (protein phosphatase 1 regulatory subunit 8)
- CWC22 (CWC22 spliceosome associated protein)
- PFAS (phosphoribosylformylglycinamidine synthase)
- TFB2M (transcription factor B2, mitochondrial)
- DLST (dihydrolipoamide S-succinyltransferase)
- SEC23A (SEC23 homolog A, COPII component)
- PSMC5 (proteasome 26S subunit, ATPase 5)
- KRR1 (KRR1 small subunit processome component)
- WFDC10B (WAP four-disulfide core domain 10B)
- ZNF79 (zinc finger protein 79)
- PRPF38B (pre-mRNA processing factor 38B)
- BRD2 (bromodomain containing 2)
- SNRPF (small nuclear ribonucleoprotein polypeptide F)
- CYP51A1 (cytochrome P450 family 51 subfamily A member 1)
- PSMC4 (proteasome 26S subunit, ATPase 4)
- VPS28 (VPS28 subunit of ESCRT-I)
- ENSA (endosulfine alpha)
- LSM6 (LSM6 homolog, U6 small nuclear RNA and mRNA degradation associated)
- DDX5 (DEAD-box helicase 5)
- EXOSC8 (exosome component 8)
- BST2 (bone marrow stromal cell antigen 2)
- MASTL (microtubule associated serine/threonine kinase like)
- ADSL (adenylosuccinate lyase)
- MYL7 (myosin light chain 7)
- PCDH15 (protocadherin related 15)
- HNF4G (hepatocyte nuclear factor 4 gamma)
- LIG3 (DNA ligase 3)
- EIF2B4 (eukaryotic translation initiation factor 2B subunit delta)
- PUF60 (poly(U) binding splicing factor 60)
- LOC442028 (uncharacterized LOC442028)
- NUP205 (nucleoporin 205)
- QDPR (quinoid dihydropteridine reductase)
- TBL3 (transducin beta like 3)
- RAB31 (RAB31, member RAS oncogene family)
- COPS5 (COP9 signalosome subunit 5)
- NAA15 (N-alpha-acetyltransferase 15, NatA auxiliary subunit)
- CDS1 (CDP-diacylglycerol synthase 1)
- RNF24 (ring finger protein 24)
- SORCS3 (sortilin related VPS10 domain containing receptor 3)
- SLC25A40 (solute carrier family 25 member 40)
- MED30 (mediator complex subunit 30)
- PDE4DIP (phosphodiesterase 4D interacting protein)
- MS4A8 (membrane spanning 4-domains A8)
- NIFK (nucleolar protein interacting with the FHA domain of MKI67)
- ZNF208 (zinc finger protein 208)
- TSC1 (TSC complex subunit 1)
- ASNS (asparagine synthetase (glutamine-hydrolyzing))
- SPOCK3 (SPARC (osteonectin), cwcv and kazal like domains proteoglycan 3)
- EXOSC1 (exosome component 1)
- TUBGCP3 (tubulin gamma complex component 3)
- AXL (AXL receptor tyrosine kinase)
- THOC6 (THO complex subunit 6)
- SCYL3 (SCY1 like pseudokinase 3)
- POLR2K (RNA polymerase II, I and III subunit K)
- ATP6V1B2 (ATPase H+ transporting V1 subunit B2)
- PCDHAC1 (protocadherin alpha subfamily C, 1)
- DGCR2 (DiGeorge syndrome critical region gene 2)
- ADI1 (acireductone dioxygenase 1)
- ZNF708 (zinc finger protein 708)
- HSDL2 (hydroxysteroid dehydrogenase like 2)
- PEX5 (peroxisomal biogenesis factor 5)
- RPAP1 (RNA polymerase II associated protein 1)
- SMC1A (structural maintenance of chromosomes 1A)
- RP1 (RP1 axonemal microtubule associated)
- ZMYM1 (zinc finger MYM-type containing 1)
- GTF3A (general transcription factor IIIA)
